Organism: Homo sapiens
Source: DISEASES (Jensen lab), knowledge channel; confidence from 1 to 5

Genes annotated directly: confidence 5, MedlinePlus (18):
- RAD50 (RAD50 double strand break repair protein)
- FSHB (follicle stimulating hormone subunit beta)
- AOPEP (aminopeptidase O (putative))
- AR (androgen receptor)
- YAP1 (Yes1 associated transcriptional regulator)
- DENND1A (DENN domain containing 1A)
- LHCGR (luteinizing hormone/choriogonadotropin receptor)
- KRR1 (KRR1 small subunit processome component)
- GATA4 (GATA binding protein 4)
- TOX3 (TOX high mobility group box family member 3)
- HMGA2 (high mobility group AT-hook 2)
- SUOX (sulfite oxidase)
- FSHR (follicle stimulating hormone receptor)
- INSR (insulin receptor)
- RAB5B (RAB5B, member RAS oncogene family)
- ERBB4 (erb-b2 receptor tyrosine kinase 4)
- FTO (FTO alpha-ketoglutarate dependent dioxygenase)
- THADA (THADA armadillo repeat containing)

Term: polycystic ovary syndrome
An ovarian dysfunction that is characterized by hyperandrogenism, polycystic ovaries, hirsutism, oligomenorrhea or amenorrhea, anovulation and excessive body weight.
Identifier: DOID:11612
Synonyms: hyperandrogenemia; multicystic ovaries; PCO; PCO1; PCOS; PCOS1
Parent terms: is a ovarian dysfunction; is a syndrome; is a ovarian cyst
